Set: Ameloblastoma
Species: Homo sapiens
Database: Harmonizome dataset DISEASES Text-mining Gene-Disease Association Evidence Scores 2025
Description: A cell type benign neoplasm that has_material_basis_in odontogenic epithelium. (Human Disease Ontology, DOID_0050894)
Set type: disease
Association: gene-disease associations from automated text-mining of biomedical literature
Measurement: association by text-mining

Genes (209):
AMBN BRAF KRT19 PTCH1 CALB2 KRT14 KRT13 CTNNB1 TP53 SHH PCNA ENAM FGFR2 AMTN TNFSF11 ODAM SDC1 MMP9 MMP2 BCL2 KRT7 KRT5 MMP20 KRT8 HOXC13
PDPN MSX2 KRT18 PTHLH TNFRSF11B BMP2 DLX2 SMO KRT10 ING3 GLI1 CD68 KRT17 CDH1 CD34 ARL4C HSPG2 NRAS HRAS SOX2 CCND1 CDKN2A PITX2 TGFB1 ENO2
FN1 KRAS PXDNL PXDN AMELX PTGER4 EWSR1 EGFR WNT5A EGF PTH TIMP2 SFRP2 MME ING5 PIK3CA RECK PTCH2 MDM2 WNT1 MCM3 DLX3 JAG1 NCAM1 TUFT1
AXIN2 AKT1 MMP1 SERPINA3 KRT4 NOTCH1 MDK MMP14 GLI2 BMP4 MMP7 IL1A ADM2 PTEN ENG FGF7 SUFU CTNNBIP1 MSX1 ACR SMARCB1 CD44 PIK3CB PIK3CG MMP26
FGF10 CD99L2 BIRC5 ISL1 CD99 PIK3CD SPP1 MYC AMELY SPRR1A BMP7 CDC73 RUNX2 HMGB2 ERAS COMMD3-BMI1 SERPINB5 SPARC BMI1 WNT3A IBSP PECAM1 FGF2 KITLG FGF8
NOTCH2 FGF3 INCA1 ING1 IVL FGF22 FGF16 GLI3 TERT FGF17 FGF4 FGF6 FGF20 IL6 FGF18 FGF5 AXIN1 TP63 NGFR USP6 TIMP1 LEF1 FGF9 POU5F1 WNT10A
CDH2 DSPP FASLG RIPOR3 SLC2A1 ACP4 CRTC1 CASP3 SNAI1 CD1A TNF CORO7-PAM16 ING4 SOX10 FRZB WNT2 MTOR RUNX1 HDGF GAPDH BARX1 CD1E P3H3 CDH11 KLK4
FGF13 CD1B JAG2 DLX4 CDH17 MSH3 WHR1 CDH12 CCDC191 CCN2 ACP5 HCLS1 NOTCH4 CTTN KRT20 WNT8B COL8A1 ALB NOTCH3 NTRK1 SNAI2 SACK1H BSG CEACAM5 DAG1
SS18 GSK3B CD1C PAX9 NTRK3 ADM5 PXN NNMT ABT1
